Organism: Homo sapiens
Source: Harmonizome dataset CCLE Cell Line Gene Expression Profiles
Set type: cell line
Association: gene-cell line associations by differential expression of gene across cell lines
Measurement: gene expression by microarray

High expression (418):
FMO6P, LOC100506813, COG7, USP31, UTY, DTX2, MAP3K13, TNFAIP2, PROM2, TMPRSS4, ZFY-AS1, MMP13, MAPK8IP3, FOXK1, MIR205, CX3CL1, EPB41L1, TMEM200B, GBP1P1, SLC52A1, MICALL2, TXNRD3, LDAF1, NR1D1, OGDH,
DAB2IP, TP63, WNT4, KRT15, STARD5, RAC1, GPR87, DENND2B, TRAFD1, FMO4, TRAF7, TAPBP, PLIN5, CFB, PPP1R12B, C1RL, ZNF385A, NPIPB15, ATP2A2, LINC00525, SH3BP1, MIR205HG, PREP, MINK1, SLC25A28,
COPG1, SBNO2, USP9Y, SERPINB4, CERS3, PER3, TP73, SMAD3, MOV10, IL15RA, SAT1, CP, ZC3H12A, SYCE1, CSTA, IFT38, DNAJC5, MAPKBP1, GLUD1, XDH, PSMB10, DLK2, PLD2, RAPGEF3, VPS13D,
ZFP36L2, STAT6, PLD1, TINAGL1, REEP3, LYN, SMIM11, TEF, LOC100129550, PIGA, BLCAP, ROGDI, MANBAL, MMP12, NCK1, CORO6, LEMD1, LRG1, STOM, RAPGEFL1, ADAM30, GABRE, UBOX5, SDC4, DMBX1,
DGKA, SERPINB3, LRSAM1, TM9SF4, MYO1B, EQTN, TRAF2, ARHGEF4, BRSK1, ARHGEF19, ITPRIPL2, PIGR, SRGAP3, PDE6C, PRSS22, LINC00479, SLPI, ZBTB22, PRRG4, CARD14, TMEM63B, IFNGR1, GABRP, TEAD3, LRRC75B,
GPD2, IL20RB, SCPEP1, MMP28, GRINA, ARSI, B4GALT1, LINC00319, B4GALT5, IRF6, SACK1F, SLC22A23, D2HGDH, SH3RF2, PRSS8, RAB22A, LOC400940, PRR12, GBP3, KLK9, POU2AF3, DBP, HERPUD2, ABCA13, GTPBP1,
ITGB6, LINC00311, TBC1D23, HOTAIRM1, STAP2, PCMTD1, R3HDM2, GOLGB1, LOC100507520, TMEM259, FAM234A, DHRS3, METTL15, IL4R, TMPRSS11D, CLCA4, RAB11B, TMEM8B, SPATA2, CFAP53, KRT5, MAP3K6, PTAFR, FAT2, SLC35H1,
SUSD6, SERINC2, CIMAP1B, CEL, ZNFX1, ACE2, CORO2A, TRPV1, EXD3, KRT13, UBA6, ZER1, KCTD13, LHPP, ZNF488, IL2, ANKS6, KCNJ2-AS1, HAS3, OR10H1, ANKMY2, TMED4, PEDS1, LOC100507221, KRTAP2-1,
RNF19B, EGFR, FMO2, RAB26, COQ9, CC2D1A, CYP2S1, IGHE, GALNT12, SLC2A9, DUOXA1, FABP2, TSC22D3, RHBDL2, MRTFB, TNFSF10, MR1, TYSND1, ST6GALNAC2, TP53AIP1, GBP4, RTP4, BPIFB1, MTSS2, SELENON,
PARP14, CYP4X1, PRICKLE3, NTN5, MVP, RPRD1B, PISD, DHRS9, LOC100130691, SLC15A2, PDHA1, CDC50B, UQCRC2, BBOX1, PLTP, EGFL6, YWHAE, SOX15, HES2, NTN1, BMPR1B, STX6, SERPINB13, OLR1, AQP3,
PRKY, LOC340017, TP53TG1, LITAF, KPNA6, FGFR3, ICAM5, TRIM22, SLC49A4, TBC1D2, MOB3C, OSBPL2, CDK18, LYLDT1, ORAI3, CCDC146, HIBADH, TYMP, ENGASE, IL1RN, GDE1, TLR5, DUOX1, NFKBIA, ABCA2,
TMEM129, PTK2, LY6E, FANK1, TUBG2, MFN2, BCO2, KLK8, CLDND1, CRYBG1, GSS, BTBD2, HAPSTR1, GBP6, PLXDC2, LENG8, AK8, ADAM17, FBXW4, PDLIM1, ZMYND15, KRT14, CYP1A1, LRRC73, LOC90246,
SOX13, PTGFRN, CEBPB, VMA22, HELZ2, HOXA1, CD40, ALDH3A1, RAB2A, STAT4, SEMA3F, TMEM132A, JPT2, TFG, PSD, PKD1, KLHL3, S100A8, RHBDL1, FHIP2B, SCGB1A1, STX16, DHCR24, EYA2, CPNE3,
CLCN1, SNX13, PPP1R3D, SPRYD3, TMEM214, MSMB, ACSS2, INPP5E, RUSF1, PML, ATF7IP2, BTN3A1, APOL3, ITPKC, ERCC6L2, KLHL2, EDARADD, RNF216, ADH7, GPR108, GLI4, MPPED2, LILRA3, SS18L1, RNF114,
DNAAF5, MAST4, ZSWIM1, CHPF, FXYD3, DNAL4, GOT1, TPRG1, FAM110A, CLSTN1, CREG1, MID1IP1, APOL6, IRF1, TBX1, MPZL2, FXYD5, A4GALT, SOD2, OSER1, DUOX2, MSI1, OGFR, TNIP3, NOS1AP,
DENND2C, PIK3IP1, EFCAB14, ZNF12, KIAA0513, AGRN, HP, TNS4, IL1RAP, CYRIB, CXCL16, TOR4A, PEX6, TMEM212, DPY19L1P1, LRRC41, ZFAS1, CDH5, CYP11B2, PDXDC1, DVL3, FBXO6, CYP4Z1, SLC12A6, CD82,
TNK1, GBF1, SQOR, FAM181B, PLXNB2, ST7-AS1, ALS2CL, TACSTD2, TMEM184B, KCNJ15, DDR1, LOC100131564, CMIP, H1-8, ADGB, PITPNM1, PER1, DHX35

Low expression (1057):
OPN4, DNAH10, GPAT4, C14orf39, LCN15, NETO1, SLC12A3, PFKFB4, EIF2B1, CACNB2, EXTL2, TATDN2, ZBTB20-AS1, ETFBKMT, LMNTD1, PRND, DIABLO, PCDHB1, OR14J1, GREB1L, H4C8, CMC1, CNPY4, UTP14A, LOC100506858,
LAIR2, MLANA, ZCCHC18, SLC26A7, OR51B6, JADE1, MYL4, FAM3B, SLC6A3, DRICH1, ZNF14, ADCY2, CACNA1H, MPP4, LOC100287015, TACR3, LAG3, LRRC43, KHK, ZNF529, WFIKKN1, GTSF1L, PPP1R27, B3GALT5-AS1, MIP,
ZNF438, ACACB, ADCYAP1, CBLN4, DENR, LINC00523, RNF34, EOMES, LOC283731, R3HDML, NECAB2, SLFNL1, LOC440704, NPTX1, LOC388882, FAM178B, TMEM145, SLC5A4, ITGA10, OAZ3, SCUBE2, CELA3A, CYP27A1, PANK3, PAXBP1-AS1,
GABRB2, CTSG, FLJ45513, ZNF611, UPRT, DIXDC1, LINC02915, ZNF260, CLRN1, TRNT1, SYT13, CYP27B1, MAGED1, CX3CR1, LINC00330, TAF7L, DDX55, RGS4, PROK2, GABRB1, DCAF4L2, AMZ1, DPYSL2, SLC6A12, PDCD5,
ZNF606, RPP30, CCR9, C17orf78, MYO1F, TRPC2, ANKRD37, UBQLN3, COLGALT2, CD84, LOC100507654, DRC1, CYP3A7, METTL6, KCNA1, NPAS4, ACTR8, ADCY5, CAPZA3, TRAK2, GH1, MIA2, IAPP, ZNF491, CCDC174,
MSRA, ZNF2, RBMXL2, DHX37, MAP6, TCL1B, ZNF527, LY6S-AS1, CNR1, NLRP14, PLAC1, RPP40, NPFF, SNRPE, AMBN, PLCB2, PRR35, KRTAP1-5, TXNL4A, MYL6B, TXNL1, LINC00189, BRK1, KRTAP10-11, SELL,
KRTAP11-1, CA14, AEN, KLHL18, AGTPBP1, SH3GL2, UTP25, CYB561D2, SLC30A4, MYCNOS, STX2, RRP15, TEX14, CRTAC1, NSL1, CNR2, ZBTB37, SOHLH1, TNN, ARHGEF26-AS1, KIF12, SLC6A17, GALNT10, CCDC62, CLDN19,
MS4A1, SUN5, ALX1, MAK16, NEK4, HBBP1, ZNF235, CCT2, ZNF875, DYNC1LI1, BCORL1, ABRAXAS1, COX11, CLVS2, SIM1, IGSF21, PEAK1, DHX9, LOC100506882, PCDH10, FLJ20712, LOC100507403, FAM43B, ATPSCKMT, ZNF566,
FAM228A, RENBP, MON1A, DNLZ, THAP8, MOGAT1, RPL27A, UBB, ZNF816, GTF3A, MIR9-1HG, KCNE3, ATXN1L, LOC284865, MFAP3L, ZNF70, ASNSD1, PSMD9, BRPF1, SLC30A1, PDE8B, ID2, FER1L6-AS1, CHST10, ZFTA,
ATXN3L, RNASEH2C, PRCD, GARIN5B, PXT1, CDC14A, UBXN8, PTRH2, DPH3, PGPEP1, CLDN18, PCM1, SPMIP3, ZCCHC8, MAGEA10, ACTL8, CLDN17, ODAM, CTSW, OR1A1, FOXN2, FLJ25758, SLITRK4, SEC22C, TMEM174,
L1CAM, WFDC1, ENPP3, CMTM7, F13A1, LOC100506504, ACTL7A, GNB3, PTCH1, URB2, AZGP1P1, LOC100130100, SLC1A2, MDH1B, LDHC, ZNF468, TNFRSF13C, DSCR8, PIANP, RAP2A, UFSP2, PP12613, FGF18, PLAC8L1, LOC100505985,
LOC100505851, KCNA4, SLC22A7, CHAC2, ADAM20, MEGF11, WT1-AS, IGLV1-40, APBB1IP, CNTFR, PRPF19, HBQ1, KCNQ3, OR1C1, LOC100506459, LINC00174, EDAR, ZNF8, LINC01561, H1-6, ATG4C, SAMD14, MRGPRX2, SLC36A1, LINC02381,
SHC4, HIPK4, NSF, THAP11, MED12L, MAGI1-IT1, CST9L, R3HCC1, LOC339568, ARHGAP6, NRAD1, CILP, CCDC112, CCNB3, MGC2889, REEP1, DMBT1, ADSL, SEPTIN3, CLCN5, LMAN1L, NME1, ASH2L, CYB5R5, ISOC1,
RNASE3, FBXL7, SPINK13, FOXE3, DISP2, ASPG, PPM1D, SLC15A1, MYO1H, TPSG1, EGFLAM, FBXO28, UPK1A, SPATA19, PRDM10-DT, LINC00515, APOM, NICN1, TCTA, ZAN, ODAD2, NIFK, EFNB3, SNX12, COQ10A,
C5orf46, WNT6, MS4A2, USP13, SELENOK, PUDP, KCTD19, KCNMB2, LOC643355, SLIT2-IT1, NT5C1A, ZNF571, CD48, RBM45, CDH9, TRIM35, NHLRC4, GPAM, SBNO1, PSMC5, LGALS14, LSM1, LMOD1, CATSPER3, ADAM18,
NAA10, PTCHD1, MYRIP, TRAV8-1, CCDC158, BMP6, BOD1L2, DCT, TBL1X, DGKG, TPSAB1, AQP1, ZNF444, ITIH1, KCNK9, TCP1, CCL18, RUNDC3B, CDKN2AIP, ENHO, RUNDC3A, TRH, CABLES1, OR6A2, RPL13AP17,
LOC285819, HVCN1, ZNF664, SLC22A9, PHB1, SLC4A4, HORMAD2, NDUFC2, CAMK2B, ADIPOQ, PRPH, TMED8, CNOT10, GDNF, OR5K1, CHRNG, ZSCAN22, PMVK, SLC24A3, CHML, ELMO1, ANKRD26P3, MKRN2, C2orf80, METTL13,
NKX3-2, ASXL3, PRKX, VWF, SLCO2B1, CADM2, HMX2, FRZB, CGRRF1, MTERF4, ZBTB24, WDR54, AZI2, NTNG1, PLPPR5, OGG1, ZNF420, ODC1, EPC2, SUGT1, MED1, RSPO3, REG1B, DCUN1D3, OR5P3,
PPP4R2, ADARB2-AS1, C20orf173, HSD17B10, ELP6, PCARE, PRPH2, BORCS8, EZHIP, TFDP3, POLR1G, GPR88, LINC00308, TLR8-AS1, C20orf181, PRPF18, TTLL2, GBA3, MAS1, PIAS2, LOC283887, COPS9, LOC339298, TSHB, ATP9B,
SLC22A16, COX20, NOL4, MIR4500HG, SLC34A3, BTBD17, SLC25A18, LOC284395, LINC02880, SLC8A3, LOC100129361, UTS2R, KY, NLRP8, DDHD1, C2CD2L, TMOD4, PLA1A, SLC35F1, KBTBD8, H4C5, SLC25A45, CNTD1, SARAF, VCAM1,
C22orf42, MFAP4, ZSCAN12P1, C22orf31, GCK, FBXL21P, ZNF180, TAS2R13, HYMAI, FOXG1, LOC401068, NLGN4X, BNIP3L, TCAIM, AMELX, HECW1, ICE1, PKDREJ, GSTA1, MPV17L, CLP1, ABCD4, ZNF497, RGL1, RAB39A,
MTMR14, ZSCAN21, TPRKB, SLC25A47, CCDC81, TREM2, ZNF236, SLC25A38, CYLC2, CPA3, OR1J2, ATG2B, MRPL20, PTPN7, ZNF575, GHRHR, SLC7A3, PLEKHG4, DMRTA2, RPPH1, MBLAC1, PTPRO, NDNF, CCT5, FERD3L,
TIMCC, LOC100506351, ENPP2, RNFT1, VXN, CD1C, DMAP1, TXNL4B, SSR2, BCL6B, GNPTAB, OR2K2, DNMT3A, SLC38A11, CDH17, CDKL2, NLK, SPRR4, PRDM12, COL28A1, ZNF460, MAP4K1, TRAF3IP3, SCGB2B2, EPB41L2,
POU4F2, PROKR2, HSD3B1, OR51M1, LOC574538, TRPA1, CBFA2T3, PIGM, TRBV10-2, COL4A3, RPL5, PRDM4, EIF1B, IGHV1-69, GPR15, GDAP1, FIBIN, LHCGR, IGDCC3, HHATL, ZNF184, MAGEE2, PAX1, DNAJB13, LOC100506071,
MVB12B, LOC100130872, CCDC12, EMILIN2, SLA, ACSBG1, NEXN-AS1, BDNF-AS, CHAT, KRR1, FERRY3, LTF, EPHA5, TIMM17A, LOC285847, ME3, NR1I2, LOC100505853, LINC00619, PNOC, ZNF622, KCNH1, SPINK4, TAFA4, CXCR1,
LOC100505474, NKX2-2, RBM3, PATE2, MAGEA1, KRT77, LY6G6C, CNNM2, THAP1, MAGOHB, ANKRD1, ZNF585A, DCX, TMEM266, MRGPRX4, GABRG2, OTOGL, ZNF615, VIPR2, CLTC, SKA3, RALYL, FXYD4, ADAMTS18, RBM28,
DNAH12, GPRASP3, PLCD1, LOC100506271, CTCFL, SNRNP35, PGLYRP2, SCARF1, KCNU1, ARL6IP4, AQP8, ZC3HC1, ANKRD55, TM4SF4, PIK3R1, KRTAP9-4, POP4, PKNOX2, ZNF582, DNAH6, ZNF208, SPINK7, RTN2, ATP6V0A2, LINC00242,
MROH2A, RAD9B, CLUL1, LRWD1, LOC731424, UCP1, RET, ASB10, PSMD4, ALPK2, KPNA5, MAP3K19, NHERF4, CLCN4, POU6F2, LINGO2, OR2C1, LSM3, HTR3C, AFF3, ACER1, ELSPBP1, UVRAG-DT, CBLN2, ZNF549,
APCS, CGGBP1, HRCT1, LOC728819, GABRR3, SCN3B, LOC148709, BRF2, ALG8, PCDHB6, DYDC1, GOLGA7, NWD2, SETD6, CCDC150, SELP, SMAD9, PPDPFL, PRPF31, LOC728485, TUBGCP2, CSKMT, FAM218A, DRP2, UFD1,
ADARB1, ERBB4, SMR3B, TTLL7, TMSB4Y, KMT5A, C3orf18, ALKBH8, RSU1, LOC728084, PSKH2, STH, IP6K1, VIM, SMAD2, MUC7, PDHB, TIE1, HSD11B1, GADD45G, TCL1A, ALMS1, NOL11, IKZF3, NOL7,
MEI1, ZNF137P, MAGI1, ZNF280A, SRRM5, ALPK3, IGFL2, TLR4, ELP3, KCNK13, STOML3, PRSS54, GCM2, KLHDC9, ZIM2, ABCC8, TTL, DGKI, ODF1, CHRNA3, LRRC15, SPATA31F2P, SIRT4, HS3ST2, LOC729173,
SEMA5B, DUSP12, CKLF, SFXN5, EIF1AD, PFN4, HGF, PTCH2, ETNK1, OR2H2, SS18L2, PLCXD3, TRPM3, PNMA2, LINC00589, EXOSC7, GAL3ST2, TUBA1A, ASB16, RPL13P5, KRTAP4-9, CPEB2, DDX31, PIN1P1, SLC7A4,
FECH, ASTN2, ENY2, IHO1, LCORL, CCIN, SH2D4B, IRF4, SPATS1, JAM2, DNAH14, RUSC2, LINC02907, DNAAF8, CUX2, PLA2G2D, LOC100505932, TAF9B, ATP8A2, FANCD2OS, SIGLEC16, NFU1, ZNF670, FGD5-AS1, STAG1,
CCDC83, EPHB1, LOC730098, LOC100506797, CRB2, OGFOD2, ADGRA2, ZNF385B, FIGLA, DSCR10, GALC, RBM5, TUSC2, FAM20A, JAGN1, ZNF567, MYL3, NPBWR2, SLC22A14, VPS33A, CCDC54, ROPN1L, RIPPLY1, LINC00466, SNF8,
NCAM1, LOC441204, SPATA8, POP5, EPCIP-AS1, SLC35F3, FAM124A, LOC389906, TEDDM1, HTR3A, LOC100134368, ADAM22, LAGE3, CAPN13, AGXT2, TGFBR3, TNFRSF8, WNT2, PPY, SVBP, PRADC1, LINC00473, RPL10L, ZFR, LOC729164,
VEPH1, AXIN2, LINC00474, CPA2, ORM2, ASIC5, DIO2, SERPINB12, CCL13, CUTA, ZNF667, KIAA0586, WRN, LINC02875, PAK3, PKD1L2, EAF1, ZNF573, PRDM6, RNFT2, FAM184A, FRRS1L, SERP2, ADGRL3, CDC20B,
INS, CREM, ZNF227, ZNF607, SERPINA9, MROH2B, MT1G, GPR156, NR1I3, AA06, LOC100128361, ART1, VDAC3, MOCS1, TKTL1, SLC66A1LP, HOXD1, LOC375196, MYH15, HEXA-AS1, ERVV-1, OR1G1, LEPROTL1, OR8B2, CCNP,
OR51B5, KIF3C, PTPRG, PABPC1L2B, CYP26A1, GNG2, CENPL, MEGF10, KLHL41, LOC100507616, SLC25A5-AS1, CAMK2N2, CDCA2, IDI2, CHDH, NLE1, RGSL1, LOC401324, MSH4, KIAA1210, CD28, WFIKKN2, GZMM, MBD1, TMEM252,
LINC00299, SLC67A2, ACSL6, C1orf53, RASAL1, ZNF26, RHBDL3, SMPX, PARM1, TAS1R1, LIFR-AS1, FUT6, F11, UBAP1L, LOC340357, IL17D, ZNF850, LINC00901, TSGA10IP, GNLY, SLC17A7, GXYLT1, VWCE, HIVEP3, HCCAT5,
TPH2, RBSN, FMNL3, TMEM160, GRM6, ZNF331, KLB, BARHL1, BTBD9, CHST1, PRPS1L1, MICU2, RASGEF1A, H3C1, SEC11C, BATF2, POU4F1, DCAF4, ALOX15B, GPR63, NME7, OTULINL, TEX22, PRR9, APOH,
MGC15885, SLC25A14, GRIN2C, PSMD6, LOC100506047, NIBAN3, ADGRL4, IGLV7-43, FAU, HRH3, HTRA2, GRID1, BTLA, CCNA1, ZNF662, FIBP, ATRIP, MRPL24, SLC45A3, LINC00597, RNF32-DT, ADAMTS17, OR10A4, CR2, SPATA13,
DNM1P46, SAP30, MUCL1, LCE1B, GIP, LYZL6, FERMT3, SMOC1, LOC100507468, ZNF85, SGCE, DCP1A, TAFA2, TRDMT1, OR5J2, OR2B2, UBAC2-AS1, KRTAP4-8, SLC43A1, PCNX4, CPSF3, USP44, LRRC3B, C19orf47, ZNF285,
KCNMB4, GPR75, MINDY1, INPP5D, TMEM132B, ZNF253, NTSR1

Set: CAL33
Human tongue squamous cell carcinoma established from the surgically removed fragment of a tongue lesion from a 69-year-old man with moderately differentiated squamous cell carcinoma of the tongue in 1983 (prior to therapy). (BRENDA Tissue and Enzyme Source Ontology, BTO_0000941)
